Structure: larval channel glial cell
Species: Drosophila melanogaster
Database: Alliance of Genome Resources curated wild-type expression
Description: Surface associated glial cell that lies along a dorsoventral channel of the larval ventral nerve cord (Ito et al., 1995). The cell bodies lie close to and send processes along the channel surface (Ito et al., 1995). The nuclei of these glial cells are smaller and more spherical compared to the flattened nuclei of the subperineurial glia (Ito et al., 1995).
Identifier: FBbt:00001255
Synonyms: CG; CNS channel glial cell
Parent terms: is a CNS surface glial cell; is a ectodermal derivative; is a embryonic/larval lateral glial cell; is a embryonic/larval midline accessory cell; is a larval surface glial cell; part of larval ventral nerve cord
Child terms with annotated genes: dorsal channel glial cell (11); ventral channel glial cell (8)

Genes expressed here (17):
- Ntan1 (N-terminal amidohydrolase 1): (embryonic stage 16, in situ reporter) PMID:28306125
- Roc2 (Regulator of cullins 2): (third instar larval stage, in situ reporter)
- Lac (Lachesin): (embryonic stage 15, in situ reporter) PMID:16682215
- CG6225 (uncharacterized protein): (embryonic stage 15, RNA in situ) PMID:15501232; (embryonic stage 16, RNA in situ) PMID:15501232; 2 more
- Nrg (Neuroglian): (embryonic stage 15, immunohistochemistry) PMID:16682215
- Manf (Mesencephalic astrocyte-derived neurotrophic factor): (embryonic stage 16, immunohistochemistry) PMID:19164766
- Dr (Drop): (embryonic stage 16, in situ reporter) PMID:9272951
- CG3168 (uncharacterized protein): (embryonic stage 13, RNA in situ) PMID:15501232; (embryonic stage 15, RNA in situ) PMID:15501232; 2 more
- SPARC (Secreted protein, acidic, cysteine-rich): (embryonic stage 17, immunohistochemistry) PMID:18445681; (embryonic stage 16, immunohistochemistry) PMID:18445681
- repo (reversed polarity): (embryonic stage 14, RNA in situ) PMID:15501232; (embryonic stage, immunohistochemistry) PMID:7768175; 3 more
- schlank (schlank): (embryonic stage 14, immunohistochemistry) PMID:21907829; (embryonic stage 13, immunohistochemistry) PMID:21907829; 1 more
- CG2310 (uncharacterized protein): (embryonic stage 16, RNA in situ) PMID:15501232; (embryonic stage 13, RNA in situ) PMID:15501232; 2 more
- Gli (Gliotactin): (embryonic stage 15, RNA in situ) PMID:15501232; (embryonic stage 14, RNA in situ) PMID:15501232; 2 more
- svp (seven up): (embryonic stage 14, in situ reporter) PMID:18296030; (embryonic stage 15, in situ reporter) PMID:18296030; 2 more
- loco (locomotion defects): (embryonic stage 16, in situ reporter) PMID:28306125
- moody (moody): (embryonic stage 14, RNA in situ) PMID:18296030; (embryonic stage 13, RNA in situ) PMID:18296030; 2 more
- Cont (Contactin): (embryonic stage, immunohistochemistry) PMID:28602954

Further genes annotated to more specific terms (8):
cas CG5080 en ftz fz3 H15 nrv2 zfh1
